microRNA set: neuropeptide receptor activity (GO:0008188)
Species: Mus musculus
Database: miEAA, GO Annotations indirect mature

microRNAs (29):
- mmu-miR-466i-3p
- mmu-miR-129-2-3p
- mmu-miR-878-5p
- mmu-miR-466f-3p
- mmu-miR-290a-5p
- mmu-miR-292a-5p
- mmu-miR-302b-3p
- mmu-miR-3470a
- mmu-miR-34b-5p
- mmu-miR-5127
- mmu-miR-302a-3p
- mmu-miR-692
- mmu-miR-105
- mmu-miR-3064-5p
- mmu-miR-129-1-3p
- mmu-miR-150-5p
- mmu-miR-362-3p
- mmu-miR-3110-5p
- mmu-miR-302d-3p
- mmu-miR-329-3p
- mmu-miR-3085-3p
- mmu-miR-2183
- mmu-miR-345-3p
- mmu-miR-3087-3p
- mmu-miR-335-3p
- mmu-miR-294-3p
- mmu-miR-5125
- mmu-miR-291a-3p
- mmu-miR-295-3p
